DHCR24
Homo sapiens, miEAA, NPInter mature

microRNAs (68):
- hsa-miR-508-3p
- hsa-miR-640
- hsa-miR-211-5p
- hsa-miR-3150a-3p
- hsa-miR-191-3p
- hsa-miR-3188
- hsa-miR-3137
- hsa-miR-331-3p
- hsa-miR-608
- hsa-miR-1825
- hsa-miR-4313
- hsa-miR-204-5p
- hsa-miR-140-3p
- hsa-miR-217-5p
- hsa-miR-1255b-5p
- hsa-miR-10b-3p
- hsa-miR-892b
- hsa-miR-6884-5p
- hsa-miR-124-3p
- hsa-miR-506-3p
- hsa-miR-128-3p
- hsa-miR-4330
- hsa-miR-4277
- hsa-miR-92a-2-5p
- hsa-miR-3161
- hsa-miR-664a-3p
- hsa-miR-3165
- hsa-miR-645
- hsa-miR-3128
- hsa-miR-1224-3p
- hsa-miR-324-3p
- hsa-miR-1260b
- hsa-miR-1913
- hsa-miR-542-3p
- hsa-miR-2114-3p
- hsa-miR-28-3p
- hsa-miR-299-3p
- hsa-miR-1290
- hsa-miR-1184
- hsa-miR-1243
- hsa-miR-1285-3p
- hsa-miR-1305
- hsa-miR-188-3p
- hsa-miR-2276-3p
- hsa-miR-600
- hsa-miR-1260a
- hsa-miR-3169
- hsa-miR-23b-3p
- hsa-miR-149-3p
- hsa-miR-612
- hsa-miR-485-3p
- hsa-miR-3154
- hsa-miR-512-3p
- hsa-miR-1207-3p
- hsa-miR-610
- hsa-miR-23a-3p
- hsa-miR-4287
- hsa-miR-651-5p
- hsa-miR-1914-3p
- hsa-miR-296-3p
- hsa-miR-2116-3p
- hsa-miR-4303
- hsa-miR-1252-5p
- hsa-miR-363-3p
- hsa-miR-1255a
- hsa-miR-27b-3p
- hsa-miR-31-3p
- hsa-miR-1321
